Organism: Homo sapiens
Source: CellMarker 2.0
Tissue: Blood
Condition: normal

Marker genes (3):
- DAPI: review (PMID 35273384)
- cytokeratins: review (PMID 35273384)
- CD46 (CD46 molecule): review (PMID 35273384)

Cell type: Circulating tumour cell (CTC), Blood
Papers: Circulating tumour cells in the -omics era: how far are we from achieving the 'singularity'. British journal of cancer 2022 (PMID 35273384)
